# xylosyltransferase activity

Organism: Bos taurus
Source: Gene Ontology annotations
Aspect: molecular function
Evidence codes: IBA biological aspect of ancestor; IEA electronic annotation

Catalysis of the transfer of a xylosyl group to an acceptor molecule, typically another carbohydrate or a lipid.

Genes annotated directly (2):
- LARGE2 (LARGE xylosyl- and glucuronyltransferase 2): enables, IBA; IEA
- LARGE1 (LARGE xylosyl- and glucuronyltransferase 1): enables, IBA; IEA

Further genes annotated to more specific terms (8):
GXYLT1, GXYLT2, POGLUT1, POGLUT2, RXYLT1, XXYLT1, XYLT1, XYLT2

Identifier: GO:0042285
Parent terms: is a pentosyltransferase activity
Child terms with annotated genes: UDP-xylosyltransferase activity (8)
